# noradrenergic neuron fate commitment

Organism: Macaca mulatta
Source: Gene Ontology annotations
Aspect: biological process
Evidence codes: IEA electronic annotation

The process in which the developmental fate of a cell becomes restricted such that it will develop into a noradrenergic neuron.

Genes annotated directly (1):
- ASCL1 (achaete-scute family bHLH transcription factor 1): involved in, IEA

Identifier: GO:0003359
Synonyms: norepinephrine secreting neuron fate commitment
Parent terms: is a neuron fate commitment; part of noradrenergic neuron differentiation
